Organism: Homo sapiens
Source: Enrichr library Rare Diseases GeneRIF ARCHS4 Predictions
Set type: genes associated with a disease
Resource: https://www.ncbi.nlm.nih.gov/gene/about-generif

Genes (200):
ABCA12, ADAM15, ADGRF4, AHCY, AHNAK2, ALOXE3, ALS2CL, ANXA8, ANXA8L1, AP1M2, AQP3, ARHGEF16, ARHGEF5, ATP2C2, BACE2, BAIAP2, BAIAP2L1, BICDL2, C11orf16, C19orf33, C1orf116, CALML5, CAPN1, CAPNS2, CAPSL,
CBLC, CCDC17, CCDC190, CCDC78, CD164L2, CD9, CDC42BPG, CDH1, CDH3, CDHR3, CDS1, CELSR1, CEP170B, CERS3, CETN2, CFAP43, CFAP45, CGN, CIBAR2, CIMIP1, CLCA2, CLDN1, CLDN4, CLDN7, CLTB,
CLXN, CNOT12, COL17A1, CR392000.1, CRYBG2, CSTA, CTNNA1, CTNND1, CWH43, CXCL17, CYB561, DDR1, DMKN, DSC2, DSC3, DSG3, DSP, DUOX1, DUOXA1, DYNC2I2, EHF, ELF3, ELMO3, EPHA2, EPN3,
EPPK1, EPS8L1, EPS8L2, ESRP1, ESRP2, EVPL, FAM216B, FERMT1, FGFBP1, FKBP4, FOXJ1, FXYD3, FZD6, GALNT3, GAS2L2, GIPC1, GJB2, GJB3, GJB4, GJB5, GJB6, GPR87, GRHL2, HOXC13, HR,
HSPB1, IFFO2, IL20RB, IRF6, ITPKC, IVL, JAG2, JPT2, JUP, KCTD11, KLF5, KLK5, KLK7, KRT14, KRT15, KRT16, KRT17, KRT19, KRT5, KRT6A, KRT6B, LAD1, LAMB3, LRP11, LRRC46,
LRRC71, LSR, LY6D, LYPD3, MAL2, MICALL1, MS4A8, MST1R, MYO1B, MYO5B, NCCRP1, NECTIN1, NECTIN4, NHSL3, PAX9, PERP, PGLYRP3, PHB1, PKP1, PKP3, PLEKHS1, PLXNB2, PPL, PPP1R13L, PRDX5,
PROM2, PRSS22, PTPRF, RAB25, RARG, RHOD, RHOV, RIPK4, RP11-467J12.4, RSPH1, S100A11, S100A14, S100A16, SACK1B, SACK1G, SACK1H, SBSN, SCNN1A, SCNN1B, SDC1, SDC4, SEMA3F, SERINC2, SERPINB13, SERPINB5,
SFN, SLC44A4, SOX15, SPATA18, SPEF1, SPINT1, SPINT2, SPRR1B, ST14, ST6GALNAC2, TACSTD2, TEKT1, TGM1, TJP3, TNFRSF12A, TNS4, TP63, TPPP3, TRIM29, TSPAN1, TUBB4B, UBXN10, WDR38, WFDC2, ZNF750

Set: Van der Woude syndrome
